Organism: Homo sapiens
Source: Harmonizome dataset DISEASES Text-mining Gene-Disease Association Evidence Scores
Set type: disease
Association: gene-disease associations from automated text-mining of biomedical literature
Measurement: association by text-mining

Genes (98):
- SPTLC1 (serine palmitoyltransferase long chain base subunit 1)
- NTRK1 (neurotrophic receptor tyrosine kinase 1)
- ELP1 (elongator acetyltransferase complex subunit 1)
- SCN9A (sodium voltage-gated channel alpha subunit 9)
- SPTLC2 (serine palmitoyltransferase long chain base subunit 2)
- NGF (nerve growth factor)
- WNK1 (WNK lysine deficient protein kinase 1)
- ELP3 (elongator acetyltransferase complex subunit 3)
- RETREG1 (reticulophagy regulator 1)
- SPTSSA (serine palmitoyltransferase small subunit A)
- ATL3 (atlastin GTPase 3)
- DST (dystonin)
- NINJ1 (ninjurin 1)
- ATL1 (atlastin GTPase 1)
- ACTL7B (actin like 7B)
- NGFR (nerve growth factor receptor)
- KIF1A (kinesin family member 1A)
- SCN8A (sodium voltage-gated channel alpha subunit 8)
- CCT5 (chaperonin containing TCP1 subunit 5)
- SULT2B1 (sulfotransferase family 2B member 1)
- SCN3A (sodium voltage-gated channel alpha subunit 3)
- DBH (dopamine beta-hydroxylase)
- CCT4 (chaperonin containing TCP1 subunit 4)
- SPTSSB (serine palmitoyltransferase small subunit B)
- ACTL7A (actin like 7A)
- SPTLC3 (serine palmitoyltransferase long chain base subunit 3)
- SCN11A (sodium voltage-gated channel alpha subunit 11)
- DNMT1 (DNA methyltransferase 1)
- TAC1 (tachykinin precursor 1)
- CTNNAL1 (catenin alpha like 1)
- NFIL3 (nuclear factor, interleukin 3 regulated)
- REEP1 (receptor accessory protein 1)
- TRPV1 (transient receptor potential cation channel subfamily V member 1)
- UNK (unk zinc finger)
- SRSF3 (serine and arginine rich splicing factor 3)
- TMEM245 (transmembrane protein 245)
- MAOA (monoamine oxidase A)
- CALCA (calcitonin related polypeptide alpha)
- STMN2 (stathmin 2)
- NPS (neuropeptide S)
- MFN2 (mitofusin 2)
- TRPV2 (transient receptor potential cation channel subfamily V member 2)
- PDYN (prodynorphin)
- GAS1 (growth arrest specific 1)
- CTSA (cathepsin A)
- INSC (INSC spindle orientation adaptor protein)
- GCH1 (GTP cyclohydrolase 1)
- LITAF (lipopolysaccharide induced TNF factor)
- HRAS (HRas proto-oncogene, GTPase)
- RET (ret proto-oncogene)
- NTRK2 (neurotrophic receptor tyrosine kinase 2)
- MC1R (melanocortin 1 receptor)
- MYO5A (myosin VA)
- REST (RE1 silencing transcription factor)
- POU4F1 (POU class 4 homeobox 1)
- SCN10A (sodium voltage-gated channel alpha subunit 10)
- TYRO3 (TYRO3 protein tyrosine kinase)
- ARSA (arylsulfatase A)
- TRPA1 (transient receptor potential cation channel subfamily A member 1)
- TRPM8 (transient receptor potential cation channel subfamily M member 8)
- CXCL14 (C-X-C motif chemokine ligand 14)
- DCTN1 (dynactin subunit 1)
- TFG (trafficking from ER to golgi regulator)
- BSCL2 (BSCL2 lipid droplet biogenesis associated, seipin)
- AGL (amylo-alpha-1,6-glucosidase and 4-alpha-glucanotransferase)
- MCOLN1 (mucolipin TRP cation channel 1)
- HNRNPA2B1 (heterogeneous nuclear ribonucleoprotein A2/B1)
- CYP2D7 (cytochrome P450 family 2 subfamily D member 7 (gene/pseudogene))
- NTSR1 (neurotensin receptor 1)
- NTF4 (neurotrophin 4)
- CYP2D6 (cytochrome P450 family 2 subfamily D member 6 (gene/pseudogene))
- TH (tyrosine hydroxylase)
- NPY (neuropeptide Y)
- INA (internexin neuronal intermediate filament protein alpha)
- GDNF (glial cell derived neurotrophic factor)
- ICAM3 (intercellular adhesion molecule 3)
- H3-7 (H3.7 histone (putative))
- H3-3A (H3.3 histone A)
- H3-3B (H3.3 histone B)
- VIP (vasoactive intestinal peptide)
- PLIN2 (perilipin 2)
- ACO2 (aconitase 2)
- HAND2 (heart and neural crest derivatives expressed 2)
- TUBA1A (tubulin alpha 1a)
- SOX10 (SRY-box transcription factor 10)
- DDC (dopa decarboxylase)
- NOG (noggin)
- MMUT (methylmalonyl-CoA mutase)
- NTF3 (neurotrophin 3)
- RUNX3 (RUNX family transcription factor 3)
- PXN (paxillin)
- TACR1 (tachykinin receptor 1)
- CA4 (carbonic anhydrase 4)
- PAX3 (paired box 3)
- REN (renin)
- SOX9 (SRY-box transcription factor 9)
- NPPA (natriuretic peptide A)
- LCAT (lecithin-cholesterol acyltransferase)

Gene set: hereditary sensory neuropathy
